Organism: Rattus norvegicus
Source: Alliance of Genome Resources disease annotations
Evidence codes: IEA electronic annotation

Associated genes (1):
- Tgfb2 (transforming growth factor, beta 2): implicated via orthology, IEA based on TGFB2 (Hsa)

Disease: Loeys-Dietz syndrome 4
A Loeys-Dietz syndrome that has material basis in heterozygous mutation in the TGFB2 gene on chromosome 1q41.
Identifier: DOID:0070233
Synonyms: Aneurysm, aortic and cerebral, with arterial tortuosity and skeletal manifestations; LDS4
Parent terms: is a Loeys-Dietz syndrome
